# MP_SMALL_PLACENTA

Organism: Mus musculus
Source: MSigDB 2026.2.Mm, Mammalian Phenotype Ontology

reduced size of the size or shape of the organ of metabolic interchange between fetus and mother

Members (82):
- Slc52a3 (solute carrier protein family 52, member 3)
- Fzr1 (fizzy and cell division cycle 20 related 1)
- H13 (histocompatibility 13)
- Akt1 (Akt serine/threonine kinase 1)
- Fgg (fibrinogen gamma chain)
- Gjc1 (gap junction protein, gamma 1)
- Igf2 (insulin-like growth factor 2)
- Ada (adenosine deaminase)
- Rapgef2 (Rap guanine nucleotide exchange factor (GEF) 2)
- Psph (phosphoserine phosphatase)
- Rtl1 (retrotransposon Gaglike 1)
- Meg3 (maternally expressed 3)
- Senp2 (SUMO/sentrin specific peptidase 2)
- Kcnq1ot1 (KCNQ1 overlapping transcript 1)
- Map2k1 (mitogen-activated protein kinase kinase 1)
- Amot (angiomotin)
- Gjb5 (gap junction protein, beta 5)
- Ccdc134 (coiled-coil domain containing 134)
- Raf1 (Raf1 proto-oncogene, serine/threonine kinase)
- Peg10 (paternally expressed 10)
- Nsdhl (NAD(P) dependent steroid dehydrogenase-like)
- Prl7d1 (prolactin family 7, subfamily d, member 1)
- Wbp11 (WW domain binding protein 11)
- Ptp4a2 (protein tyrosine phosphatase 4a2)
- Pgp (phosphoglycolate phosphatase)
- Igf2bp1 (insulin-like growth factor 2 mRNA binding protein 1)
- Met (met proto-oncogene, receptor tyrosine kinase)
- Snx13 (sorting nexin 13)
- Pgf (placental growth factor)
- Ern1 (endoplasmic reticulum to nucleus signalling 1)
- Fryl (FRY like transcription coactivator)
- Atp11a (ATPase, class VI, type 11A)
- Cul4b (cullin 4B)
- Llgl2 (LLGL2 scribble cell polarity complex component)
- Alkbh1 (alkB homolog 1, histone H2A dioxygenase)
- Epcam (epithelial cell adhesion molecule)
- Chm (CHM Rab escort protein)
- Pcgf6 (polycomb group ring finger 6)
- Smg9 (SMG9 nonsense mediated mRNA decay factor)
- Gjb3 (gap junction protein, beta 3)
- Plk2 (polo like kinase 2)
- Ddx3x (DEAD box helicase 3, X-linked)
- Ehmt2 (euchromatic histone lysine N-methyltransferase 2)
- Hgf (hepatocyte growth factor)
- Elp1 (elongator complex protein 1)
- Stk11 (serine/threonine kinase 11)
- Fbxw8 (F-box and WD-40 domain protein 8)
- Jup (junction plakoglobin)
- Utf1 (undifferentiated embryonic cell transcription factor 1)
- Dph3 (diphthamine biosynthesis 3)
- Pon3 (paraoxonase 3)
- Slc38a4 (solute carrier family 38, member 4)
- Adm (adrenomedullin)
- Birc6 (baculoviral IAP repeat-containing 6)
- Rgcc (regulator of cell cycle)
- Celf1 (CUGBP, Elav-like family member 1)
- Hsd17b2 (hydroxysteroid (17-beta) dehydrogenase 2)
- Syde1 (synapse defective 1, Rho GTPase, homolog 1 (C. elegans))
- Naa10 (N(alpha)-acetyltransferase 10, NatA catalytic subunit)
- Fos (Fos proto-oncogene, AP-1 transcription factor subunit)
- C3 (complement component 3)
- Rictor (RPTOR independent companion of MTOR, complex 2)
- Tex19.1 (testis expressed gene 19.1)
- Arid1a (AT-rich interaction domain 1A)
- Mest (mesoderm specific transcript)
- Npm1 (nucleophosmin 1)
- Tlk2 (tousled-like kinase 2 (Arabidopsis))
- Nek9 (NIMA (never in mitosis gene a)-related expressed kinase 9)
- G6pdx (glucose-6-phosphate dehydrogenase X-linked)
- Cert1 (ceramide transporter 1)
- Mir127 (microRNA 127)
- Grb10 (growth factor receptor bound protein 10)
- Rpgrip1l (Rpgrip1-like)
- Cbs (cystathionine beta-synthase)
- Elavl1 (ELAV like RNA binding protein 1)
- Ago2 (argonaute RISC catalytic subunit 2)
- Fbxl12 (F-box and leucine-rich repeat protein 12)
- Vps4b (vacuolar protein sorting 4B)
- Braf (B-Raf proto-oncogene, serine/threonine kinase)
- Ssr3 (signal sequence receptor, gamma)
- Egfr (epidermal growth factor receptor)
- Gab1 (growth factor receptor bound protein 2-associated protein 1)

Exact source: MP:0004259
